Organism: Candida dubliniensis CD36
Source: Gene Ontology annotations
Aspect: biological process
Evidence codes: IEA electronic annotation

Genes annotated directly (3):
- GAL1 (galactokinase): acts upstream of or within, IEA
- GAL10 (bifunctional UDP-glucose 4-epimerase/aldose 1-epimerase): acts upstream of or within, IEA
- GAL7 (UDP-glucose:hexose-1-phosphate uridylyltransferase): acts upstream of or within, IEA

GO term: galactose metabolic process
The chemical reactions and pathways involving galactose, the aldohexose galacto-hexose. D-galactose is widely distributed in combined form in plants, animals and microorganisms as a constituent of oligo- and polysaccharides; it also occurs in galactolipids and as its glucoside in lactose and melibiose.
Identifier: GO:0006012
Synonyms: galactose metabolism
Parent terms: is a hexose metabolic process
